Organism: Saccharomyces cerevisiae S288C
Source: Gene Ontology annotations
Aspect: biological process
Evidence codes: IDA direct assay; IMP mutant phenotype

Genes annotated directly (1):
- CDC28 (cyclin-dependent serine/threonine-protein kinase CDC28): involved in, IDA PMID:16814718; IMP PMID:16814718; IMP PMID:2680756

Further genes annotated to more specific terms (11):
AMA1, CDC15, CDC7, CPR1, DBF4, HOP1, MIH1, SPO77, SPS1, SWI6, UFD2

GO term: positive regulation of meiotic cell cycle
Any process that activates or increases the frequency, rate or extent of progression through the meiotic cell cycle.
Identifier: GO:0051446
Synonyms: positive regulation of meiotic cell cycle progression; positive regulation of progression through meiotic cell cycle; up regulation of progression through meiotic cell cycle; up-regulation of progression through meiotic cell cycle; upregulation of progression through meiotic cell cycle
Parent terms: is a positive regulation of cell cycle; is a regulation of meiotic cell cycle; is a positive regulation of reproductive process
Regulates: positively regulates meiotic cell cycle
Child terms with annotated genes: positive regulation of sexual sporulation resulting in formation of a cellular spore (4); positive regulation of meiotic nuclear division (6); positive regulation of meiotic cell cycle phase transition (1)
